Relations of Homo sapiens AP2B1 in MSigDB transcription factor motif sets, through Pathway Commons

AP2B1 has its expression controlled by AR; CREB1; ETS2; JUN; LEF1; MYB; PAX3; PAX5; STAT3.